temperature homeostasis
Xenopus laevis, Gene Ontology annotations

A homeostatic process in which an organism modulates its internal body temperature.

Identifier: GO:0001659
Synonyms: thermoregulation
Parent terms: is a multicellular organismal-level homeostasis
Child terms with annotated genes: heat generation (1); adaptive thermogenesis (1)
Aspect: biological process
Evidence codes: ISS sequence or structural similarity

Genes annotated directly (2):
- foxo1.L (forkhead box O1 L homeolog): acts upstream of or within, ISS PMID:22510882
- stat3.L (signal transducer and activator of transcription 3 gene 1 L homeolog): acts upstream of or within, ISS

Further genes annotated to more specific terms (2):
- il1b.S (interleukin 1 beta S homeolog)
- pm20d1.L (peptidase M20 domain containing 1 L homeolog)
